GO term: NADH pyrophosphatase activity
Species: Arabidopsis thaliana
Database: Gene Ontology annotations
Description: Catalysis of the reaction: NADH + H2O = AMP + NMNH + 2 H+.
Identifier: GO:0035529
Synonyms: NADH diphosphatase activity; NADH pyrophosphohydrolase activity
Parent terms: is a dinucleotide phosphatase activity
Aspect: molecular function
Evidence codes: EXP inferred from experiment; IBA biological aspect of ancestor; IDA direct assay; IEA electronic annotation

Genes annotated directly (10):
- AT2G04440 (MutT/nudix family protein): enables, IEA
- NUDT10 (nudix hydrolase homolog 10): enables, IBA; IEA
- NUDT2 (nudix hydrolase homolog 2): enables, EXP PMID:15878881; IBA; IEA
- NUDT4 (nudix hydrolase homolog 4): enables, IEA
- NUDT5 (nudix hydrolase homolog 5): enables, IBA
- NUDT6 (nudix hydrolase homolog 6): enables, IDA PMID:20181750; IBA; IEA
- NUDT7 (MutT/nudix family protein): enables, IBA; IEA
- NUDT8 (nudix hydrolase homolog 8): enables, IBA
- NUDX1 (nudix hydrolase 1): enables, IEA
- NUDX19 (nudix hydrolase homolog 19): enables, EXP PMID:18815383; IBA; IEA
